asparaginase activity
Candida tropicalis MYA-3404, Gene Ontology annotations

Catalysis of the reaction: L-asparagine + H2O = L-aspartate + NH4+.

Identifier: GO:0004067
Parent terms: is a amidase activity
Aspect: molecular function
Evidence codes: IEA electronic annotation

Genes annotated directly (1):
- CTRG_05830 (asparaginase): enables, IEA
